resistance to chemicals: decreased (capsaicin)
Saccharomyces cerevisiae S288C, Saccharomyces Genome Database phenotype annotations

Parent terms: is a resistance to chemicals: decreased

Genes whose perturbation gives this phenotype (2):
- CTT1 (catalase T): null, classical genetics PMID:36804492
- SOD1 (superoxide dismutase SOD1): null, classical genetics PMID:36804492
